# GW681170A

Organism: Homo sapiens
Source: Probes & Drugs

Targets (7):
- DDR1 (discoidin domain receptor tyrosine kinase 1): inhibitor; biochemical pActivity 6.56
- DDR2 (discoidin domain receptor tyrosine kinase 2): inhibitor; biochemical pActivity 5.84
- FLT3 (fms related receptor tyrosine kinase 3): inhibitor; biochemical pActivity 5.91
- KDR (kinase insert domain receptor): biochemical pActivity 7.8
- DYNC1LI1 (dynein cytoplasmic 1 light intermediate chain 1): inhibitor; biochemical pActivity 5.74
- RET (ret proto-oncogene): inhibitor; biochemical pActivity 6.34
- TEK (TEK receptor tyrosine kinase): biochemical pActivity 7.7; cellular pActivity 7.09
